triglyceride-rich lipoprotein particle
Homo sapiens, Harmonizome dataset COMPARTMENTS Curated Protein Localization Evidence Scores

A plasma lipoprotein particle that has a hydrophobic core enriched in triglycerides surrounded by an amphipathic monolayer of phospholipids, cholesterol and apolipoproteins. Triglyceride-rich lipoproteinparticles transport lipids, which are non-covalently associated with the particles, in the blood. (Gene Ontology, GO_0034385)

Set type: cellular component
Association: protein-cellular component associations by integrating evidence from manual literature curation
Measurement: association by literature curation

Genes (20):
- APOC4 (apolipoprotein C4)
- PCYOX1 (prenylcysteine oxidase 1)
- APOA2 (apolipoprotein A2)
- APOA4 (apolipoprotein A4)
- APOA1 (apolipoprotein A1)
- APOA5 (apolipoprotein A5)
- APOL1 (apolipoprotein L1)
- APOH (apolipoprotein H)
- APOM (apolipoprotein M)
- APOC2 (apolipoprotein C2)
- APOC3 (apolipoprotein C3)
- APOC1 (apolipoprotein C1)
- SELENOS (selenoprotein S)
- APOE (apolipoprotein E)
- APOB (apolipoprotein B)
- APOBR (apolipoprotein B receptor)
- LPL (lipoprotein lipase)
- APOO (apolipoprotein O)
- LSR (lipolysis stimulated lipoprotein receptor)
- VLDLR (very low density lipoprotein receptor)
